GO term: sulfuric ester hydrolase activity
Species: Mus musculus
Database: Gene Ontology annotations
Description: Catalysis of the reaction: RSO-R' + H2O = RSOOH + R'H. This reaction is the hydrolysis of a sulfuric ester bond, an ester formed from sulfuric acid, O=SO(OH)2.
Identifier: GO:0008484
Synonyms: sulfatase activity; sulphuric ester hydrolase activity
Parent terms: is a hydrolase activity, acting on ester bonds
Child terms with annotated genes: N-acetylgalactosamine-4-sulfatase activity (1); arylsulfatase activity (8); cerebroside-sulfatase activity (1); iduronate-2-sulfatase activity (1); steryl-sulfatase activity (2); N-acetylglucosamine-6-sulfatase activity (3); glucuronate-2-sulfatase activity (1); N-sulfoglucosamine-3-sulfatase activity (1); N-acetylgalactosamine-6-sulfatase activity (2)
Aspect: molecular function
Evidence codes: IBA biological aspect of ancestor; IDA direct assay; IEA electronic annotation; ISO sequence orthology; ISS sequence or structural similarity

Genes annotated directly (11):
- Arsj (arylsulfatase J): enables, IEA; IBA
- Ids (iduronate 2-sulfatase): enables, IDA PMID:15962010
- Gns (glucosamine (N-acetyl)-6-sulfatase): enables, IEA; ISO PMID:15962010
- Sulf1 (sulfatase 1): enables, IEA
- Sts (steroid sulfatase): enables, IEA; ISO PMID:15962010
- Arsb (arylsulfatase B): enables, IEA; IBA; ISO
- Arsi (arylsulfatase i): enables, IEA; IBA
- Arsa (arylsulfatase A): enables, ISO PMID:15962010
- Sgsh (N-sulfoglucosamine sulfohydrolase (sulfamidase)): enables, IDA PMID:15962010; IEA; ISS PMID:10818207
- Galns (galactosamine (N-acetyl)-6-sulfatase): enables, IEA; ISO PMID:15962010
- Sulf2 (sulfatase 2): enables, IEA

Further genes annotated to more specific terms (3):
- Arsg (arylsulfatase G)
- Arsk (arylsulfatase K)
- Gm61521
